Organism: Xenopus tropicalis
Source: Gene Ontology annotations
Aspect: biological process
Evidence codes: IBA biological aspect of ancestor; IEA electronic annotation

Genes annotated directly (2):
- foxm1 (forkhead box M1): involved in, IBA
- slf1 (SMC5-SMC6 complex localization factor 1): acts upstream of or within, IEA

Further genes annotated to more specific terms (8):
fancb hdgfl2 LOC100497907 LOC101732237 prmt1 rnf126 skp2 wdr48

GO term: positive regulation of double-strand break repair
Any process that activates or increases the frequency, rate or extent of double-strand break repair.
Identifier: GO:2000781
Parent terms: is a positive regulation of DNA repair; is a regulation of double-strand break repair
Regulates: positively regulates double-strand break repair
Child terms with annotated genes: positive regulation of double-strand break repair via homologous recombination (8)
